GO term: keratan sulfate proteoglycan biosynthetic process
Species: Macaca mulatta
Database: Gene Ontology annotations
Description: The chemical reactions and pathways resulting in the formation of keratan sulfate proteoglycans, which consist of a core protein linked to a keratan sulfate glycosaminoglycan. The keratan sulfate chain is composed of the repeating disaccharide unit beta-(1,4)-N-acetyl-D-glucosamine-beta-(1,3)-galactose, both of which can be sulfated. Keratan sulfate chains can be covalently linked either to an asparagine residue (N-linked) of the core protein via a high mannose oligasacccharide linker or to serine/threonine residues (O-linked) of the core protein via a core 2 type-linker.
Identifier: GO:0018146
Synonyms: keratan sulfate anabolism; keratan sulfate biosynthesis; keratan sulfate formation; keratan sulfate synthesis; keratan sulphate biosynthesis; keratan sulphate biosynthetic process
Parent terms: is a proteoglycan biosynthetic process; is a keratan sulfate proteoglycan metabolic process
Aspect: biological process
Evidence codes: IBA biological aspect of ancestor; IEA electronic annotation

Genes annotated directly (3):
- CHST6 (carbohydrate sulfotransferase 6): involved in, IBA; IEA
- B3GNT7 (UDP-GlcNAc:betaGal beta-1,3-N-acetylglucosaminyltransferase 7): involved in, IBA; IEA
- CHST1 (carbohydrate sulfotransferase 1): involved in, IEA
